Organism: Homo sapiens
Source: Human Phenotype Ontology gene annotations

Genes with this phenotype in their diseases (10):
- LARGE1 (LARGE xylosyl- and glucuronyltransferase 1): Congenital muscular dystrophy with intellectual disability (ORPHA:370968, occasional)
- SACS (sacsin molecular chaperone): Autosomal recessive spastic ataxia of Charlevoix-Saguenay (ORPHA:98, frequent)
- GMPPB (GDP-mannose pyrophosphorylase B): Congenital muscular dystrophy with intellectual disability (ORPHA:370968, occasional)
- IDH1 (isocitrate dehydrogenase (NADP(+)) 1): Metaphyseal chondromatosis with D-2-hydroxyglutaric aciduria (ORPHA:99646, occasional)
- POMT1 (protein O-mannosyltransferase 1): Congenital muscular dystrophy with intellectual disability (ORPHA:370968, occasional)
- PIGA (phosphatidylinositol glycan anchor biosynthesis class A): multiple congenital anomalies-hypotonia-seizures syndrome 2 (OMIM:300868)
- FKRP (fukutin related protein): Congenital muscular dystrophy with intellectual disability (ORPHA:370968, occasional)
- POMT2 (protein O-mannosyltransferase 2): Congenital muscular dystrophy with intellectual disability (ORPHA:370968, occasional)
- GALC (galactosylceramidase): Adult Krabbe disease (ORPHA:206448, frequent)
- DAG1 (dystroglycan 1): Muscle-eye-brain disease with bilateral multicystic leucodystrophy (ORPHA:370997, frequent)

Further genes annotated to more specific terms (114):
APC2, EXOSC9, STIL, ADGRG1, NPHP1, DISP1, MINPP1, STUB1, RELN, ARHGEF2, FOXH1, RERE, ZIC2, SLC25A46, EXOSC3, PMM2, ATXN2, DPM1, CSPP1, SHH, FA2H, WNT1, DLL1, EXOSC1, SNX14,
EPG5, TOE1, MDH1, MARS2, AHI1, PTPMT1, NODAL, TSEN15, MACF1, ATXN8, SMARCA2, PI4K2A, CLTC, SETD2, POGZ, CRIPTO, BRF1, BORCS8, ASNS, PI4KA, FGF8, ARL3, SETX, VPS51, ROBO3,
AMPD2, TSEN2, TMEM216, DOCK7, PCLO, GLI2, SLC5A6, SKOR2, UBE2A, CASK, FLI1, TSEN34, FEM1B, INPP5E, CLCN3, MAB21L1, GAS1, EIF4A2, EXOSC8, CEP290, CRNKL1, INTS11, TUBA1A, LAMA2, GTF3C3,
TUBB2B, LAMA1, PPP2R1A, MED23, TBC1D23, DEPDC5, CDK4, ROBO1, GPHN, TGIF1, PLK4, AHCY, POMGNT1, RTTN, TUBB3, PPIL1, PRDM13, VRK1, VPS4A, PTCH1, SEPSECS, B3GALNT2, ZIC1, TRAPPC12, ATXN8OS,
RORA, SIX3, TSEN54, INPP4A, PIGS, ALG3, TMEM67, FTH1, DCC, AGTPBP1, KIAA0586, CDON, CCDC88C, POMK

Phenotype: Abnormal pons morphology
A structural abnormality of the pons.
Identifier: HP:0007361
Synonyms: Abnormality of the pons
Parent terms: is a Abnormal brainstem morphology; is a Abnormal metencephalon morphology
Child terms with annotated genes: Pontocerebellar atrophy (9); Abnormal superior cerebellar peduncle morphology (12); Hypoplasia of the pons (98); Hot cross bun sign (1); Pontine T2 hypointensity (1)
